H3K9me3_Colonic Mucosa
Homo sapiens, Harmonizome dataset Roadmap Epigenomics Histone Modification Site Profiles

Set type: histone modification site profile
Association: gene-histone modification site profile associations by modification of histone near gene in cell or tissue
Measurement: histone DNA-binding by ChIP-seq

Genes (274):
ABCA17P ABCD1 ACOXL ACTA1 ACTL6B ACTL8 ADGRD2 ADGRE1 ADNP2 ADRA1A ADRB1 AKAIN1 AKAP19 AKR1E2 ALK ALOX5 ANGPTL8 ANKRD18B ANKRD30B AP1S2 ARHGAP6 AURKC BAIAP3 BSX C10orf53
C19orf18 CACNG4 CARTPT CCNA1 CCT8L2 CDA CDC27 CDH8 CHL1 CLDN3 CNKSR2 CNTFR COL25A1 COX8C COXFA4L2 CPNE5 CRYBA2 DGKK DGKZ DIO3 DKK2 DLGAP1 DLX3 DNAAF6 DNAJC22
DPYSL5 DTX1 DUSP9 EFS ELFN1 ERG ERICH5 ESX1 F13A1 FAM162B FAM167A FGF10 FIGNL1 FLRT2 FOXB2 FOXD3 FRG1BP FZD9 GALNT17 GLS2 GPR158 GPR6 H3C6 HCK HDAC6
HEPHL1 HOXA9 HOXC13 HOXD10 HS3ST2 HS3ST3A1 HS3ST3B1 HTR1B INSM2 INSYN2A KCNA4 KCNC3 KCNG3 KCNJ4 KCNK3 KCNQ1DN KDM3B KIF2B KRTAP11-1 KRTAP19-2 KRTAP19-7 KRTAP24-1 LAMC3 LAPTM4B LAS1L
LHX1 LHX9 LINC00052 LINC00158 LINC00293 LINC00472 LINC00588 LOC100129520 LOC100130700 LOC100499194 LOC100507205 LOC339975 LOC389332 LOC389705 LOC392364 LOC441601 LOC641367 LOC729911 LONRF3 LOXL2 LTF LVRN MAGEC1 MAGEC3 MAL2
MAP7D2 MCF2L2 MDGA2 MEGF10 MEOX2 MIR124-2 MIR1914 MIR3185 MIR3689B MIR3689D1 MIR3689D2 MIR432 MIR518A1 MIR615 MYH10 MYO1B NANOS2 NAPSB NEFL NKX2-4 NOL4 NPBWR1 NRG3 NUAK1 NUDT11
NUP62CL NXPH4 OGT OR10AD1 OR10H3 OR10H4 OR2T1 OR2T6 OR4M1 OR5D13 OR5L2 PAPOLB PAQR9 PAX7 PCDH17 PCDH8 PCDHB11 PCDHB19P PCDHB6 PCDHGA3 PCDHGA4 PCDHGA6 PDE2A PDE4A PEG10
PHOX2A PHYKPL POMC POU3F4 PRDM12 PRDM14 PRDM9 PRR23A PRR23C PRSS38 PTGER3 PVALB QRFPR RAB37 RALYL RANBP17 RASD1 RASGRF1 RASL10A RAX RBM20 RDH16 REM1 RNF175 ROCK1P1
RPL10 SCAND3 SELENOV SEPTIN10 SFRP4 SLC16A2 SLC4A11 SLC6A5 SLC7A14 SLITRK2 SNCB SNORD115-47 SNRPN SNURF SNX16 SOWAHC SOX11 SOX30 SP5 SPATA31H1 STAC2 STK26 SYT6 TARM1 TEKT4
TEX22 TIMM17B TKTL1 TLX2 TMEM108 TMEM181 TMEM185B TMEM200C TMEM63C TMSB4X TOX2 TRAPPC2 TRHDE TRIM36 TRIM59 TRIML2 TSPYL6 UGGT2 ULBP1 UNC5D VENTXP1 VPS37B VSX1 WNT2 XCR1
YBX2 YBX3P1 ZDHHC22 ZFP42 ZFR2 ZKSCAN7 ZNF134 ZNF137P ZNF177 ZNF208 ZNF383 ZNF416 ZNF439 ZNF501 ZNF518A ZNF626 ZNF676 ZNF702P ZNF727 ZNF781 ZNF804B ZNF833P ZNF875 ZPBP2
